# Cockayne syndrome B

Organism: Danio rerio
Source: Alliance of Genome Resources disease annotations
Evidence codes: IEA electronic annotation

A Cockayne syndrome that is characterized by severe physical and mental retardation, microcephaly, progressive neurologic and retinal degeneration, skeletal abnormalities, gait defects, and sun sensitivity with no increased frequency of cancer, and that has material basis in homozygous or compound heterozygous mutation in the gene encoding the group 6 excision repair cross-complementing protein on chromosome 10q11.

Associated genes (1):
- ercc6 (ERCC excision repair 6, chromatin remodeling factor): implicated via orthology, IEA based on ERCC6 (Hsa), Ercc6 (Rno), RAD26 (Sce)

Identifier: DOID:0080908
Synonyms: Cockayne syndrome 2; COCKAYNE SYNDROME TYPE 2; Cockayne syndrome type B; Cockayne syndrome type II; CSB; group B Cockayne syndrome
Parent terms: is a Cockayne syndrome
